# TERB1 (telomere repeat binding bouquet formation protein 1)

Organism: Homo sapiens
Source: ChEA3 tissue library, breast
Content: genes co-expressed with the factor in samples of this tissue

Co-expressed genes (300):
DIRAS2, AC074019.2, FRRS1L, SHC1P2, CSTL1, BCL2L15, ZNF716, AC111200.2, HMGB1P8, AL354828.2, RP11-310N16.1, SEC14L4, CDHR4, MTFMT, TMEM266, GEMIN6, IAPP, ZNF321P, RP11-266I3.1, RP11-231P20.2, HYKK, AP006285.1, AP006285.2, RP11-586D19.1, BCL2L14,
CSMD2, LRRC57, SLC19A4P, GRK7, OTUD6A, HAP1, RP11-124D2.7, ZNF554, RP11-2I17.1, GUSBP5, RASGRP3, CTD-2521M24.4, ZNF283, NMNAT1, AC156455.2, BNIP3P28, MRLN, DCLK3, AC016712.1, KCNJ5, ZNF556, RP11-820K3.3, ZNF684, GTF2IP11, CIBAR1P2,
ATP1A4, GPR82, ZKSCAN7, KCNG4, CCDC27, LURAP1, RP11-339B9.1, SAXO5, NSRP1, ZIM3, ITGAD, NCR1, LRTOMT, ZNF726, MTCO1P25, OLAH, SMIM31, CTNNA1P1, TMEM236, RP5-1198O20.5, CTD-3088G3.8, C19orf25, UNC13C, ELMOD1, TPMT,
CCL16, OR51E2, NLRP12, ARHGAP28, DACT3, AC063976.7, RPL29P25, RP11-169L17.3, MRPS17P1, SEPSECS, DRAXIN, CRYZL1, MED9, PCCA, RP11-77H9.1, PCDH11Y, EFCAB11, CROCCP3, TBC1D3P3, CLRN1, RWDD2A, CTB-134H23.3, SLC36A2, RBMY2FP, CCR4,
ZNF766, CD33, ELOCP33, PEAK1, VSIG1, CA5A, DAND5, PDE4C, OR7D2, AC110926.4, DPEP2, IKZF4, ST8SIA5, IHO1, YAF2, CTD-3006G17.2, CCDC150, TSPAN10, LRRC19, SEC14L6, CYP17A1, UBE3D, AC025335.1, ZNF347, RP11-15G8.1,
CFAP221, PCDHGA6, CNN2P8, TLCD3B, RP11-365F18.3, SLC25A34, MTND4P19, SPRYD4, RP11-652G5.1, ZNF430, TRBV6-8, CTC-559E9.12, LAIR1, ADGRD2, AC007064.25, KRT42P, RP11-307A17.2, OR5B15P, MTND6P7, CUL4AP1, ZBTB25, SPMIP8, TBC1D3P4, ZNF567, IDO2,
CCR6, PTGES3L, KCNK10, RP11-805L22.2, C5AR2, MTCYBP27, RP11-58E21.1, ZNF665, FCRL2, RP11-323I15.3, PRND, MYO1A, TYW5, FAM221B, AGBL4, RP11-434D2.11, TRIM51HP, UQCRHL, RP11-81A1.3, RP11-544A12.5, RP11-15H7.2, NPFFR1, DRP2, SPACA9, DFFB,
CTC-281F24.3, RP11-638I8.1, HSPE1P10, CNBD2, AC084121.17, MPST, RILPL2, FBXO36, ANKMY1, ZNF285CP, RP11-34H11.6, BPIFA3, NDST3, RP11-375A20.1, IL15, RASL10B, BRDT, OR2B8, FAM227A, DMRTC2, LRRC2, RBPJP2, OR8B3, SLC36A3, OR2W6P,
FCAR, CROCCP5, OR2H1, SHISAL2A, HRH4, FOXL2NB, UNGP1, MAPK6P4, ZNF713, AKAP6, RP11-290L7.5, CRIPTO3, ZNF273, MEP1B, OR8B10P, SLC26A8, CLLU1, CARINH, YBX1P8, XPNPEP3, CHST6, AC073464.4, CLCN2, ZNF396, CTB-167G5.6,
C2orf81, ZNF793, IGHVII-20-3, SAG, PRM1, BRDTP1, RP11-617J18.1, OR7E145P, EVPLL, SSBP2, ODCP, RP11-552J9.6, ZNF90P3, ASB11, CR1, FLACC1, MTCYBP15, RP11-498D10.8, CDCA4P3, USP17L19, RP11-235D19.2, RP11-170L3.6, NANOGP1, HNRNPKP3, TSBP1,
RP11-548K12.9, RSPH10B2, RP1-217P22.2, GAPDHP57, LRP4, FRMPD1, OLA1P2, ZG16, CTD-2151A2.2, FAM153B, RBPJP7, SSX6P, SLC52A1, IZUMO3, AICDA, STARD9, RP11-506B6.7, CERS5, FAM43B, TCF23, RP11-294O2.1, MAST1, AP4S1, GPX6, ARL11,
AIFM1P1, TBX6, CCNB3P1, RP11-700E23.3, MANSC1, TEP1, AK3P4, OR4U1P, TSPAN16, RP4-701O16.5, RP11-208C17.4, OR5B1P, CORO2B, ATCAY, STMND1, GRM8, RFT1, RP11-44D5.1, PLA2G7, PIGFP3, IGHV3OR16-15, LAMB4, RNF125, VN1R6P, TGM6
